Organism: Mus musculus
Source: Gene Ontology annotations
Aspect: molecular function
Evidence codes: IEA electronic annotation; ISO sequence orthology

Genes annotated directly (1):
- Por (cytochrome p450 oxidoreductase): enables, ISO; IEA

GO term: iron-cytochrome-c reductase activity
Catalysis of the reaction: Fe3+ + Fe(II)-[cytochrome c] = Fe2+ + Fe(III)-[cytochrome c].
Identifier: GO:0047726
Parent terms: is a oxidoreductase activity, acting on metal ions
